Organism: Sus scrofa
Source: Gene Ontology annotations
Aspect: molecular function
Evidence codes: IBA biological aspect of ancestor; IEA electronic annotation

Genes annotated directly (1):
- ZCCHC4 (zinc finger CCHC-type containing 4): enables, IEA; IBA

GO term: rRNA (adenine-N6-)-methyltransferase activity
Catalysis of the reaction: adenosine in rRNA + S-adenosyl-L-methionine = H+ + N(6)-methyladenosine in rRNA + S-adenosyl-L-homocysteine.
Identifier: GO:0008988
Parent terms: is a N-methyltransferase activity; is a rRNA (adenine) methyltransferase activity
